PMC2263127-pone.0001816.s002.xls-Terms With Genes Myc Up Bild-Title
Homo sapiens, Enrichr library Rummagene signatures

Study: PMC2263127
Set type: gene sets mined from supplementary tables of open-access papers
Resource: https://rummagene.com/

Labelled up (876):
CCT3 AKR1E2 COASY TAX1BP3 FJX1 HSPA9 CLN6 GAR1 TFB2M TMEM185B PDCD11 PPAT TNPO2 REXO4 NUP35 EIF2B3 BID ANGEL1 MRPS17 MRPL24 ZNF667 UNG ZNHIT6 MRPL36 ABCC4
TFAP4 DMAC2L HLF NTMT1 TAS2R30 CLP1 IGFBP5 SLC5A6 NOP56 MAK16 TNFRSF10D NOC3L RPF2 URI1 DUSP2 NME1 NCLN RABEPK BUD23 MRPS22 BOD1L2 SLC27A2 TAC4 LSM7 MRPS23
DHX37 QTRT1 TRAF5 UTP6 CDCA7 ARIH2 SLC38A5 ABCF2 SLC25A19 RXYLT1 MKKS P2RX5 SPOUT1 EIF3C MRE11 ATAD3A SLC43A3 TBC1D31 DNPEP PARVG CNKSR2 SORD FAH ASPSCR1 TEAD4
IPO5 MCCC2 TFDP2 TBC1D4 MRPS11 TOP1MT HSPA1B MLH3 SDAD1 IDUA ST3GAL3 NHP2 DUS3L TUFM CGREF1 BPNT2 COG2 ALG1L2 TAS2R36 BYSL NUFIP1 WDR75 DPH2 IPO4 FKBP7
POLR3H SYNGAP1 RGS16 UTP25 TPCN1 TBC1D15 C1QBP ATIC YBX3 NGRN GNPNAT1 PUM3 CLCN4 DEPTOR USE1 RNPS1 ADGRE2 RPL7L1 GPHN CAMKK2 ENTPD1 TUBGCP5 B3GALT6 HSPA8 MRPS26
GNL3 TRMO LRPAP1 ANAPC7 ZBED3 MXI1 POFUT1 MRPL38 ERP29 RHOBTB3 OSGEPL1 ADGRE5 TRMT1 TCTN3 NDUFAF4 COPS3 PMM2 RPS20 NOB1 DCAF4L1 ADCY3 SFSWAP ISOC2 DDX56 MRPS30
MRPL3 RUVBL2 DDX12P TCEA2 MRPL34 PYCR1 PTDSS1 TRIAP1 P3H4 NKIRAS1 CNPY3 SLC13A3 B3GAT3 TAS2R45 KARS1 ELP2 POLR2J TTYH2 EEF2K RSAD1 FLAD1 GPR27 AGPAT3 NDC1 AFG3L2
RRP15 IMP4 DDX49 NGDN ZCCHC7 ACBD6 PLTP CEBPA CDCA7L FARSB RAD23A ATAD3C FARSA POLR2F RRP8 ARID5B DDX11L8 KCNQ5 TRMT5 AARSD1 GLT8D1 PEG3 PPIF RCC1 VNN1
LAMP3 RUNX3 NEFH DUSP23 TIMM21 DCAF6 MRPL57 DDX51 ATP6V0E2 ARHGAP8 RPS2 NUCLEOLIN UTP15 YRDC NAXE BRCC3 RCL1 SLC25A15 SLC39A4 ATP6V0B RPP40 IL15RA PTGES3L-AARSD1 NOP58 OAF
NIP7 ENTREP3 CYC1 PLA2G4A ADGRL1 TMX2 CCT7 GTPBP4 HOXC8 DHX30 DDX21 LTV1 FEM1A NASP MECR LHX6 EEF1E1 CCNB1IP1 LAS1L POLR3G PMS1 DDRGK1 SRPRB POLR2J2 SLC1A3
SLC60A2 NIFK TNFRSF10A CSK MRPS5 FAN1 ATP5MK TRIM7 LDHB RNF168 TNFRSF10B NOP14 SLC25A10 DUS2 TKT ENPP3 SAC3D1 SCO1 NOL6 PTMA UTP23 WDR43 NDUFAF2 ILF3 MGA
SCAF4 FXN POLR1B DARS1 FUCA2 DDX20 VARS1 RNASET2 LEF1 SCFD2 FKBP4 TSGA10 CDK20 GPATCH4 NR2C2AP GART TAS2R50 INTS5 FAM110B DPM2 WDR5 BZW2 PTRH2 ATP5MC1 BCS1L
AASDHPPT GTF3C2 KATNB1 COA7 ALG14 EIF3G SMPDL3B AKAP1 NDUFS1 METTL1 PRPS1 ZRANB3 BCCIP ACY1 HILPDA NPRL2 WDR35 ATF7IP2 HACD3 AP3M2 RCC2 MTHFD1 DENND1A PMS2 TMEM201
SETD3 POLR1G METAP2 MRPS18C PRR7 ITPA ZNF239 ZNF689 TATDN2 AKT1S1 UBQLN4 RRP1 MNT POGLUT1 PWP2 MRPS12 THEM6 TRMT10C PRPF19 ZC3H8 TP53RK BEX1 MLEC GTF3A NUCKS1
RIOK1 HSP90AB1 DDX18 DDR2 MRPL28 DCAF4L2 EBNA1BP2 CLDN11 POLD2 ABCF2-H2BK1 ALG1 DRG1 SIGMAR1 ZNF593 PCDH18 TTC4 CHDH SNAPC4 EMC7 PRPF4 ENO1 SSR4 RGMB IL17D COA4
CHCHD6 TIMM8B ACAT1 GMDS EXOSC4 HTRA2 CISD1 HSPBAP1 RAVER2 PPT1 FAM216A CFAP410 MRM3 GPR137B SETMAR UTP11 UTP20 SLC16A9 ATP6V0E1 MPHOSPH10 REPIN1 MRPL12 ZPR1 PRELID3A PPRC1
EXOSC2 RAG1 EIF4EBP1 XPO4 CFAP298 PTDSS2 GCFC2 SMARCC1 CCDC85B ZBTB24 VASH1 SERBP1 CNTLN UBAP2L CIAO1 MRPS9 SIL1 SETDB2 PFDN2 CDK4 CD320 ELP5 SUPV3L1 ABCF1 LYAR
NETO2 NPM1 PNPT1 POLRMT UTP4 ALDH18A1 TGIF2 DPH5 CYP51A1 DCAF13 FKBP11 PTPRA B4GALT2 HSP90AB3P TOR3A PAICS NOC2L THOC5 MRPL2 CNOT9 PEMT PFDN6 ZC3H18 MCOLN2 TRIM14
CD55 TMEM70 TMEM97 PIGW CAD SRSF1 EIF2S1 BCL11A LYSMD2 FGFR3 POLG2 METAP1D MRTO4 HMBS RNF220 DMAC1 AHCY AIMP1 FAM89A DDX55 FBXO17 PPIL1 LRPPRC ESF1 PES1
MSTO1 FAM174C MRPL52 MON1A SLC6A8 PRMT1 NFIA KBTBD8 TMEM205 UNC93B1 ATAD3B UTP14A POLR3K JPH1 IFI30 REXO2 DGAT2 TYW1B SLIRP HNRNPF SNX8 APEX1 JMY HNRNPAB CTPS1
TRAPPC12 FBXO41 TRMT61A PFKM SLC16A7 PRMT5 CAMKMT TF POLR1C BEND3 CA11 POLR2D NLN DLX2 DNAJC11 PRCC NIPAL3 DCTPP1 PCOLCE2 TMED4 ALG3 HEATR1 RPL4 TSLIG3A RPP14
BCAT1 SCAMP3 PCSK6 STC2 MRPL30 RPUSD3 POLR2J3 LARP1 MSH5 THADA COMMD5 STIP1 ABCE1 GPD1L LGALS8 SUPT16H XPO5 ANKS6 CENPV PSEN2 TIMM50 GEMIN5 TSEN2 DDX10 LMLN
SF3A3 RPUSD4 AIMP2 MBD3 SLC29A1 SRSF7 PABPC4 COPRS RPS10 CCT5 MYBBP1A EBPL SCARB1 NAGPA NLE1 CHST5 ZNF692 HSPA1A TCOF1 PDK1 STRN4 PDCD4 GTF3C4 SSB COQ8A
SLC12A8 ENTR1 EIF3D NIPAL4 PCNX2 WDR74 TMEM186 XXYLT1 GOLM1 UBALD1 NTPCR UTP14C IQCB1 SLC6A15 ZNF473 CHCHD4 UBXN8 NAA15 WDR62 CYCS TAS2R46 SOX12 EIF3A WDR77 MACROD1
SNU13 TIMM13 WDR46 LIAS CHID1 ERI3 PRR3 PUS1 DDX27 B4GALT7 EPHA3 HSPE1 UBE2G2 GSPT1 PRPF31 DHX33 IFRD2 DPCD MRPL4 CDC123 TAS2R33 TYW3 POLR3E ACACA QTRT2
ASS1 TAS2R43 PHKA1 WDR3 AMPD2 RRP9 TASOR2 IFT74 AHI1 DNAJA3 AATF KLHL23 CRTAP COG8 TLCD3A CLCN7 G6PC3 PUS3 TYSND1 TAF4B ANAPC1 PDRG1 EGR1 DUS1L DCAF4
RAB39B TGFBRAP1 RPL22L1 CUEDC2 TMEM68 EIF2AK1 B4GALT3 ELAC2 TAP2 KLF16 SPSB2 UBIAD1 MCAT GLS2 FAM13A RPIA PARVB ZNHIT3 FTSJ3 BOD1 RRS1 RUVBL1 SUMF2 PLAC9 NOL10
TMEM222 CIART RBM15B SART1 GRPEL1 DNAJA4 FAM89B FAM117B EIPR1 HK2 APRT NXT1 TMEM38B DDX31 PELP1 DNAJB1 LYRM4 HSPH1 GTF2H1 ISG20L2 GDF15 DCUN1D2 SELENOM TFRC RAE1
AHSA1 DYRK4 MRPL21 SMIM11 SURF6 PIEZO1 BDP1 JMJD4 ACTR3B USP36 UBE3D STOM SINHCAF PTCD2 NOLC1 RCN1 FRAT2 DPPA4 HSD17B10 TRMT6 INTS9 HYPK LSM10 PPIB PDCD5
SLC25A39 TRPC7 ANKMY1 CCDC59 MTARC2 ALDH1B1 RPP25 URB1 NME4 CUL4A KRTCAP2 ASB13 LAP3 EXOSC5 SLC19A1 TAS2R20 SFXN4 TAS2R31 SLC29A2 RAN ZC3HC1 UMPS EIF2B5 BRIX1 ITGA4
GEMIN4 RRP1B TYW1 LPL PHF20 DZIP1 HS6ST2 ST6GAL1 ORC5 THNSL1 TAF5L MCM3 CYP2U1 RAD50 RSL1D1 PARD3B SLC25A26 TWNK BGN ARID2 TXNRD3 SUV39H2 GNL3L GAL SH3BGR
EEF1A2 TIMM10 SF3A2 DPP7 ANAPC5 XYLB CYYR1 DHDDS PHB1 ATR WNK2 CUTA CLNS1A GNPDA1 FBXW9 MRPL17 IL36R AK2 TNFRSF10C TAS2R19 STAC TPM2 SLC39A11 ZSCAN12 OPA1
ELP3 ANKRD16 KLHDC4 BEX2 HDHD5 NUDT9 NOP16 QSOX2 CEBPZ THAP4 WDR12 PNPO MANEAL SIPA1L3 NOL8 IFT20 TIMM9 RANBP1 PAK1IP1 RPS6KA5 MATR3 SRM CDKL1 DIMT1 UROD
TXLNG TRAP1 SH3D19 DHX57 MARS2 IMP3 LONP1 CCT2 DDX11 ANK2 EIF3CL EXOSC7 ADSL SLC6A6 AUP1 DEAF1 FBXO10 MTERF3 NOAZFP ZNF420 STEAP3 GNL2 HS3ST3A1 HM13 DHODH
DNPH1 AGPAT5 CFAP263 TOMM20 CCT6A MLST8 EEF2 DKC1 SAMD1 SNAPC5 WDR89 TMEM33 EIF3B SDF2L1 NAA10 TUB PA2G4 SLC35F6 RRP12 PIGH CHST6 DFFA WDR36 HSPD1 ST6GALNAC4
EDNRA
